Organism: Drosophila melanogaster
Source: FlyEnrichr library GO Biological Process GeneRIF
Set type: genes linked to the term through PubMed papers that mention both

Genes (18):
PlexA, Tnks, hpo, EcR, chinmo, Socs36E, BEAF-32, kon, dpp, myo, apt, Ubx, dac, wg, Notum, BRWD3, Rap1, Dad

Gene list: negative regulation of cell differentiation (GO:0045596)
